microRNA set: positive regulation of nitric oxide biosynthetic process
Species: Homo sapiens
Database: miEAA, miRPathDB GO Biological process mature

microRNAs (7):
hsa-miR-21-5p hsa-miR-125a-5p hsa-miR-708-5p hsa-miR-224-5p hsa-miR-143-3p hsa-miR-146a-5p hsa-miR-199a-5p
